# PMC6987220-41467 2020 14312 MOESM5 ESM.xlsx-P53 Spheres-3 Names TP53

Organism: Homo sapiens
Source: Enrichr library Rummagene transcription factors
Set type: gene sets mined from supplementary tables of open-access papers
Resource: https://rummagene.com/

Genes (394):
A2M, ABHD2, ACAP3, ACER3, ACSS1, ADGRG1, ADGRL3, AGAP2, AGT, AIF1L, ALCAM, AP1S1, AP1S2, APBA2, APOD, ARHGAP21, ARHGAP22, ARL2BP, ARL4A, ARMCX3, ARNT2, ASCL1, ASIC4, ASPNAT, ATCAY,
ATP1A2, ATP1B1, ATP1B2, ATP23, ATP6V0E2, B4GALT5, BAALC, BAMBI, BCAN, BCHE, BLVRA, BMP7, BRI3, C1QL1, CABIN1, CADM4, CAPN5, CASK, CCDC106, CCDC107, CCZ1, CCZ1B, CD59, CD9, CDC42EP5,
CDH13, CDH19, CDK4, CDK6, CDKN1B, CDKN2A, CDKN2B, CDKN2C, CEBPD, CELF2, CERS1, CERS4, CGREF1, CHCHD2, CHCHD2P9, CHST11, CITED1, CKLF, CLEC11A, CLIP2, CMTM5, CNOT7, CNTN1, COBL, COL11A1,
COL15A1, COL20A1, COL6A1, COL9A1, COL9A3, COMT, CPNE1, CREB5, CRYAB, CRYL1, CSNK1E, CSPG4, CTDSP2, CTHRC1, CTSF, CTTNBP2, CTXN1, DCLK2, DCX, DHRS13, DHRS7, DIRAS1, DNAJC1, DNAJC15, DNM3,
DOK1, DSEL, DST, DTD1, DYNLT3, EFS, ELAVL3, EMP2, ENDOD1, EPDR1, EPS8, ERBB3, ETV1, FABP7, FAM107B, FAM131B, FAM181B, FARP2, FBXL16, FBXO7, FCRLA, FEZ1, FGFBP3, FHL1, FOS,
FOXO1, FRZB, FXYD1, FXYD3, FXYD6, FXYD6P3, FYN, GAD1, GAP43, GLIPR2, GLIS3, GNG2, GNG7, GPC1, GPM6A, GPM6B, GPR155, GPRC5B, GPX7, GSTK1, HABP4, HAGH, HAPLN1, HEY2, HIBADH,
HIP1, HIPK2, HMGN5, HOXC8, HSBP1, HTRA1, ID4, IFITM2, IFITM3, IGFBP2, IGFBP3, IGFBP5, IGSF9B, IL6ST, INKA2, INPP5F, ITPRID2, JAG1, JOSD2, KANK1, KCND2, KCNQ2, KHDRBS3, KIF1A, KIF21A,
KIFC3, KMT2C, LDOC1, LGI4, LHFPL3, LIMA1, LMCD1, LRP1, LRRC4C, LRRK2, LTBP4, LYSMD2, MAGED2, MAGEH1, MAGI2, MAP1LC3A, MAP2, MAP3K1, MAP3K13, MAPT, MARCHF9, MATN2, MBNL2, MCAM, MEF2C,
METRN, MGAT5, MGLL, MIA, MIMS2, MMP15, MMP16, MMP17, MMP2, MT3, MTSS2, MXRA7, MYLK, MYO10, NCAM1, NCAN, NDRG2, NEK6, NEU4, NFIA, NFIB, NFIC, NFIX, NINJ1, NIPSNAP2,
NKX2-2, NLGN3, NLGN4X, NLGN4Y, NLRP1, NOVA1, NPAS3, NPDC1, NPW, NR0B1, NR2F1, NTRK2, NTRK3, NUDT16, NUDT4, NXPH1, OLIG1, OLIG2, ORAI2, OSBPL1A, P2RX7, PCDH17, PCDH9, PCGF5, PCMTD2,
PCSK1N, PCSK2, PDGFA, PDGFRA, PDLIM3, PEG10, PGAP1, PGM2L1, PHLDA1, PITX1, PJA2, PLAAT1, PLAT, PLEKHA2, PLEKHA4, PLEKHB1, PLP1, PLP2, PMP2, PODXL, POU3F2, PPFIBP1, PPP1R14C, PREX1, PROX1,
PRR7, PRRX1, PRSS23, PTN, PTPA, PTPRZ1, PURA, PURB, PXDC1, QKI, RAB33A, RAB3GAP2, RAB3IP, RAC3, RAP2A, RB1, RCAN1, REEP2, REPIN1, RETREG1, REV3L, RGS3, RHOBTB3, RHOJ, RLBP1,
RNF157, RPL22L1, RPRML, RPS27L, RTL8A, RTL8B, RTL8C, RUBCNL, S100B, SAT1, SCARB2, SCRG1, SCRN1, SEC11C, SEC14L2, SEMA3A, SEMA5A, SERPINE2, SESN3, SFXN3, SGCE, SH3D19, SH3KBP1, SHISA4, SIX1,
SLAIN1, SLC22A17, SLC25A23, SLC26A2, SLC27A1, SLC2A13, SLC35F1, SLC39A6, SLC44A1, SLC6A8, SLITRK2, SMARCA2, SMARCD3, SMIM10L1, SMIM11, SNTB1, SOD3, SOX10, SOX2, SOX5, SOX6, SPACDR, SPATA6, SPECC1, ST3GAL5,
SUMF2, SYT11, SYT17, TAOK3, TCAF1, TCEA2, TCEAL3, TCEAL5, TENT5A, TIMP2, TM4SF1, TMEM121, TMOD2, TNC, TNFAIP6, TNIK, TNS2, TPTEP2-CSNK1E, TRAF4, TRIM24, TRIM9, TRIO, TSC22D1, TSFM, TSHZ1,
TSPAN3, TSPAN31, TSPAN7, TTC3, TTC39C, TTLL7, TTYH1, TXNRD2, UBE2H, UBL3, VEGFA, VGF, VXN, WWTR1, ZCCHC24, ZDHHC2, ZEB1, ZKSCAN1, ZNF664

Study: PMC6987220
